# phosphatidylinositol 3-kinase complex, class IA

Organism: Xenopus laevis
Source: Gene Ontology annotations
Aspect: cellular component
Evidence codes: ISS sequence or structural similarity

A class I phosphatidylinositol 3-kinase complex that possesses 1-phosphatidylinositol-4-phosphate 3-kinase activity; comprises a catalytic class IA phosphoinositide 3-kinase (PI3K) subunit and an associated SH2 domain-containing regulatory subunit that is a member of a family of related proteins often called p85 proteins. Through the interaction with the SH2-containing adaptor subunits, Class IA PI3K catalytic subunits are linked to tyrosine kinase signaling pathways.

Genes annotated directly (1):
- pik3r1.S (phosphoinositide-3-kinase regulatory subunit 1 S homeolog): part of, ISS

Identifier: GO:0005943
Synonyms: 1-phosphatidylinositol-4-phosphate 3-kinase, class IA complex; 1-phosphatidylinositol-4-phosphate kinase, class IA complex; class IA PI3K complex; phosphoinositide 3-kinase complex, class IA
Parent terms: is a phosphatidylinositol 3-kinase complex, class I
